# Dent disease 1

Organism: Homo sapiens
Source: Alliance of Genome Resources disease annotations
Evidence codes: IAGP association of genotype and phenotype

A Dent disease that is characterized by manifestations of complex proximal tubule dysfunction with low-molecular-weight proteinuria, hypercalciuria, nephrolithiasis, nephrocalcinosis, and progressive renal failure and that has material basis in mutation in the CLCN5 gene on chromosome Xp11. Extra-renal involvement is absent.

Associated genes (1):
- CLCN5 (Cl-/H+ antiporter 5): implicated, IAGP

Identifier: DOID:0081453
Synonyms: DENT1; DENT DISEASE TYPE 1; Hypercalciuric Urolithiasis, X-Linked; Nephrolithiasis 2; Nephrolithiasis, hypercalciuria, x-linked; Nephrolithiasis, Hypercalciuric, X-Linked
Parent terms: is a Dent disease
